Phenotype: enlarged utricle
Species: Mus musculus
Database: Mouse Genome Informatics, Mammalian Phenotype annotations of single-gene genotypes
Description: increased size of the larger of the two sacs in the vestibule
Identifier: MP:0004335
Synonyms: increased utricle size
Parent terms: is a abnormal utricle morphology

Genes whose perturbation gives this phenotype (2):
- Dlx5 (distal-less homeobox 5): Dlx5<tm1Levi>/Dlx5<tm1Levi> PMID:12142028
- Foxi1 (forkhead box I1): Foxi1<tm1Sven>/Foxi1<tm1Sven> PMID:12642503
